GO term: establishment or maintenance of polarity of embryonic epithelium
Species: Rattus norvegicus
Database: Gene Ontology annotations
Description: Any cellular process that results in the specification, formation or maintenance of anisotropic intracellular organization of epithelial cells in an embryo.
Identifier: GO:0016332
Parent terms: is a establishment or maintenance of cell polarity; part of morphogenesis of embryonic epithelium
Aspect: biological process
Evidence codes: IBA biological aspect of ancestor; ISO sequence orthology

Genes annotated directly (3):
- Llgl2 (LLGL scribble cell polarity complex component 2): acts upstream of or within, ISO
- Pals1 (protein associated with LIN7 1, MAGUK p55 family member): involved in, IBA
- Wnt7b (Wnt family member 7B): acts upstream of or within, ISO
